Organism: Homo sapiens
Source: ChEA3 tissue library, osteoblast
Content: genes co-expressed with the factor in samples of this tissue

Co-expressed genes (300):
SERINC1, FAM13B, AF011889.5, ZNF224, ATOSA, ZMAT3, POLN, GLS, ZNF225, ZNF83, RNPC3, CCPG1, ZNF529, ZNF10, ZMYM6, KIAA1671, UBE2Q2P1, SPIN3, RCOR3, VPS13A, ZNF528, PREPL, RNF103, DAPK1, GOLGA6L5P,
PEAK1, GRAMD2B, STX7, MPDZ, NAALADL2, IFT80, PTPRM, CARF, GOLM2, LRRC37A3, SLC30A4, CATSPERE, ZFC3H1, PPIP5K1, RP11-15G8.1, KIF3A, NT5C2, FGF14, TMEM106B, ZNF577, SUPT7L, ZSCAN30, GS1-124K5.10, IL1RAP, ACAD11,
CCDC180, CTD-2623N2.3, SEL1L, SERINC3, ZKSCAN1, ZNF677, AMT, ZNF605, ZFYVE21, RRAGB, RP11-295P9.13, N4BP2L2, ZNF234, CYP2E1, FBN1, ANKRD6, RCAN2, NFAT5, TTC14, ATP11B, SH3YL1, LRP2, TCTN1, CLIP4, ZNF84,
PLXDC2, PLA2G12A, DOP1A, CLCC1, RRM2B, KLF8, BCLAF3, ZNF154, PJVK, BBS2, DRC3, PARP6, TPD52L1, TP53INP1, ITGBL1, FAM8A1, SLC46A3, PKD2, PCDHB13, DDR2, RNF170, ZFP90, SPPL2A, CACNB4, NBPF12,
RNF11, RP11-49C9.2, MYO6, ADAMTS10, ZFP28, CMAHP, ZNF251, ZNF333, IFITM10, NEO1, ARID4A, ZNF320, PRMT2, TMEM67, TMEM47, EXOC6B, ADD3, FCHSD2, ETFDH, CSAD, RMDN2, ZNF181, SERAC1, RNF146, NPIPB4,
PHKB, BMS1P1, CCDC162P, SIPA1L1, TBC1D3P5, FEM1B, ZDHHC17, ZNF44, INPP4A, ZNF585B, ZNF875, OGT, ZNF606, ZNF329, MR1, ZNF559, PPIEL, RALGAPB, OR2C3, IZUMO4, OGA, HPS5, RP4-800G7.2, TTBK2, RABL2A,
RP11-632K20.7, BTBD19, TBC1D19, UBN2, HYDIN2, EZH1, DYNC2LI1, MMAA, ZNF418, ARVCF, ZNF415, GOLGB1, SLC25A27, DAAM1, ZFP14, AHCYL2, SCART1, CFAP70, C1orf198, ITFG1, CLN5, DCAF8, ZKSCAN8, ZNF37A, PCMTD1,
MDGA1, ERMARD, CCDC80, SEC31B, VPS8, ZNF655, COL8A2, DPY19L4, RALGPS1, ZNF667, AKTIP, NBR1, CYP2U1, PCDHB14, PLA2R1, POLI, BMPR1A, ERCC6, TBCK, FNBP4, NALCN, TBCEL, CCDC146, LIMA1, AL513122.1,
PLEKHH2, EPHA1, WDR11, DMTF1, TRAM1, TRIM22, DNAH1, TBC1D12, HEATR5A, RAB3GAP1, SGMS2, AFTPH, CMTM4, DCAF17, ZNF287, ZNF37BP, RAPH1, TCAF1, MKNK1, NEK7, WNK1, ZNF302, ZNF566, ULK2, USP25,
SLC2A11, NDUFAF7, ZMYM5, FBXL17, ZNF160, LRRC27, ZNF549, LANCL1, ATP6AP2, ANAPC4, SRSF11, BBS1, SERPINI1, PARD3B, PRKAR1A, MFAP5, TEP1, ZNF461, ALG13, IDS, ARHGEF37, HCG9P5, ZNF470, CLDN18, INHA,
RRN3P1, GON4L, MOSPD2, ORMDL1, RP11-848P1.9, MEGF6, ZNF135, HECTD4, IQSEC1, RP11-295K3.1, FAABTP, SOS1, SLC12A1, ACOX2, PEX1, ZNF197, IFNAR1, DCAF10, CEACAM19, AC024560.3, PON2, COLQ, PTPN21, TSPAN3, TBC1D3B,
OVGP1, GOLGA8N, TMEM50B, SCRN3, RALGAPA1, SPTBN4, UBE2FP3, RGL4, TK2, STAG3L5P, OXR1, GAB1, VPS13B, TRPC1, LATS2, ZNF449, ABCA2, RP11-419C5.2, PIGK, CRISPLD1, MZF1, GSTA4, KLHDC1, ZNF540, NAPEPLD

Transcription factor: ZNF846 (zinc finger protein 846)
